polysomal ribosome (GO:0042788)
Homo sapiens, miEAA, GO Annotations indirect mature

microRNAs (768):
hsa-miR-4531, hsa-miR-5699-3p, hsa-miR-5703, hsa-miR-3120-3p, hsa-miR-4520-3p, hsa-miR-3973, hsa-miR-129-1-3p, hsa-miR-497-5p, hsa-miR-3144-5p, hsa-miR-6784-5p, hsa-miR-6083, hsa-miR-3173-5p, hsa-miR-4727-3p, hsa-miR-124-3p, hsa-miR-5588-3p, hsa-miR-125b-5p, hsa-miR-4524b-5p, hsa-miR-5189-5p, hsa-miR-892c-5p, hsa-miR-3925-3p, hsa-miR-4311, hsa-miR-374b-5p, hsa-miR-17-5p, hsa-miR-6511b-5p, hsa-miR-186-3p,
hsa-miR-4270, hsa-miR-1260a, hsa-miR-6871-3p, hsa-miR-1307-3p, hsa-miR-7113-5p, hsa-miR-7849-3p, hsa-miR-4466, hsa-miR-25-5p, hsa-miR-4423-3p, hsa-miR-4757-5p, hsa-miR-126-5p, hsa-miR-374a-3p, hsa-miR-4424, hsa-miR-652-3p, hsa-miR-6731-5p, hsa-miR-6744-3p, hsa-miR-514a-3p, hsa-miR-3622b-3p, hsa-miR-6879-5p, hsa-miR-6500-3p, hsa-miR-3919, hsa-miR-4763-3p, hsa-miR-505-5p, hsa-miR-4746-3p, hsa-miR-186-5p,
hsa-miR-6780a-5p, hsa-miR-8485, hsa-miR-33a-5p, hsa-miR-4487, hsa-miR-584-5p, hsa-miR-522-5p, hsa-miR-191-3p, hsa-miR-6840-3p, hsa-miR-4268, hsa-miR-5047, hsa-miR-377-5p, hsa-miR-10a-5p, hsa-miR-205-3p, hsa-miR-6799-3p, hsa-miR-122b-3p, hsa-miR-16-5p, hsa-miR-18a-3p, hsa-miR-3178, hsa-miR-1910-3p, hsa-miR-3160-3p, hsa-miR-4730, hsa-miR-329-3p, hsa-miR-514b-3p, hsa-miR-4715-5p, hsa-miR-21-5p,
hsa-miR-520h, hsa-miR-4421, hsa-miR-3665, hsa-miR-505-3p, hsa-miR-490-3p, hsa-miR-6081, hsa-miR-143-5p, hsa-miR-20a-5p, hsa-miR-3613-3p, hsa-miR-6893-3p, hsa-miR-3145-3p, hsa-miR-328-3p, hsa-miR-138-2-3p, hsa-miR-6126, hsa-miR-139-5p, hsa-miR-6717-5p, hsa-miR-4716-3p, hsa-miR-103a-3p, hsa-miR-1224-3p, hsa-miR-424-5p, hsa-miR-198, hsa-miR-342-5p, hsa-miR-340-5p, hsa-miR-655-5p, hsa-miR-93-5p,
hsa-miR-4651, hsa-miR-7111-5p, hsa-miR-513b-3p, hsa-miR-410-3p, hsa-miR-573, hsa-miR-383-5p, hsa-miR-7977, hsa-miR-520g-3p, hsa-miR-4529-5p, hsa-miR-6890-3p, hsa-miR-7157-3p, hsa-miR-150-5p, hsa-miR-101-3p, hsa-miR-370-3p, hsa-miR-1914-3p, hsa-miR-30c-5p, hsa-miR-2355-5p, hsa-miR-7851-3p, hsa-miR-515-5p, hsa-miR-4524b-3p, hsa-miR-6841-5p, hsa-miR-511-5p, hsa-miR-548b-3p, hsa-miR-6862-5p, hsa-miR-5680,
hsa-miR-1226-5p, hsa-miR-7974, hsa-miR-8070, hsa-miR-331-3p, hsa-miR-4756-5p, hsa-miR-429, hsa-miR-22-3p, hsa-miR-4687-3p, hsa-miR-5571-3p, hsa-miR-4722-5p, hsa-miR-128-3p, hsa-miR-3692-3p, hsa-miR-4495, hsa-let-7a-3p, hsa-miR-1260b, hsa-miR-30a-3p, hsa-miR-409-3p, hsa-miR-1285-3p, hsa-miR-6785-5p, hsa-miR-4428, hsa-miR-4536-5p, hsa-miR-6132, hsa-miR-455-5p, hsa-miR-4293, hsa-miR-1262,
hsa-miR-4738-3p, hsa-miR-656-3p, hsa-miR-1227-3p, hsa-miR-6077, hsa-miR-6892-3p, hsa-miR-4661-3p, hsa-miR-558, hsa-miR-302b-5p, hsa-miR-92a-2-5p, hsa-miR-6819-3p, hsa-miR-542-3p, hsa-miR-4477b, hsa-miR-4685-5p, hsa-miR-7107-5p, hsa-miR-4448, hsa-miR-5579-5p, hsa-miR-4521, hsa-miR-3120-5p, hsa-miR-518d-5p, hsa-miR-6817-3p, hsa-miR-5195-3p, hsa-miR-1301-3p, hsa-miR-4691-3p, hsa-miR-6828-3p, hsa-miR-615-3p,
hsa-miR-383-3p, hsa-miR-367-5p, hsa-miR-19b-2-5p, hsa-miR-3148, hsa-miR-8076, hsa-miR-1207-5p, hsa-miR-889-5p, hsa-miR-642a-3p, hsa-miR-519b-5p, hsa-miR-3622a-5p, hsa-miR-5008-3p, hsa-miR-6729-3p, hsa-miR-497-3p, hsa-miR-5698, hsa-miR-3145-5p, hsa-miR-3674, hsa-miR-544b, hsa-miR-517-5p, hsa-miR-1229-5p, hsa-let-7a-5p, hsa-miR-3158-5p, hsa-miR-3192-5p, hsa-miR-190a-3p, hsa-miR-4711-5p, hsa-miR-939-5p,
hsa-miR-4257, hsa-miR-6860, hsa-miR-26b-5p, hsa-miR-30d-5p, hsa-miR-518e-5p, hsa-miR-4444, hsa-miR-513c-3p, hsa-miR-182-5p, hsa-miR-6776-5p, hsa-miR-106b-5p, hsa-miR-508-5p, hsa-miR-4704-3p, hsa-miR-296-3p, hsa-miR-642b-3p, hsa-miR-6499-3p, hsa-miR-548aq-3p, hsa-miR-130b-5p, hsa-miR-6769a-5p, hsa-miR-6891-5p, hsa-miR-6760-5p, hsa-miR-33b-5p, hsa-miR-571, hsa-miR-4799-3p, hsa-miR-590-3p, hsa-miR-567,
hsa-miR-1304-3p, hsa-miR-125a-3p, hsa-miR-519d-3p, hsa-miR-4646-3p, hsa-miR-6740-5p, hsa-miR-8067, hsa-miR-4771, hsa-let-7b-5p, hsa-miR-3940-3p, hsa-miR-548p, hsa-miR-548aj-3p, hsa-miR-195-5p, hsa-miR-520d-5p, hsa-miR-7151-3p, hsa-miR-367-3p, hsa-miR-3122, hsa-miR-3926, hsa-miR-6165, hsa-miR-3609, hsa-miR-335-3p, hsa-miR-3678-3p, hsa-miR-3913-5p, hsa-miR-106a-5p, hsa-miR-1200, hsa-miR-4743-5p,
hsa-miR-6877-3p, hsa-miR-513a-3p, hsa-miR-5682, hsa-miR-548t-5p, hsa-miR-3622a-3p, hsa-miR-595, hsa-miR-580-3p, hsa-miR-1827, hsa-miR-4714-3p, hsa-miR-196a-3p, hsa-miR-6737-3p, hsa-miR-4524a-5p, hsa-miR-205-5p, hsa-miR-5582-3p, hsa-miR-6824-5p, hsa-miR-4253, hsa-miR-5094, hsa-miR-346, hsa-miR-324-3p, hsa-miR-6516-5p, hsa-miR-4504, hsa-miR-149-3p, hsa-miR-3159, hsa-miR-4329, hsa-miR-106a-3p,
hsa-miR-7976, hsa-miR-197-5p, hsa-miR-103b, hsa-miR-130a-5p, hsa-miR-421, hsa-miR-4748, hsa-miR-3689b-3p, hsa-miR-767-3p, hsa-miR-556-3p, hsa-miR-27a-3p, hsa-miR-2467-3p, hsa-miR-4802-3p, hsa-miR-8062, hsa-miR-612, hsa-miR-4795-5p, hsa-miR-92b-3p, hsa-miR-6756-5p, hsa-miR-410-5p, hsa-miR-4305, hsa-miR-4520-2-3p, hsa-miR-20b-5p, hsa-miR-4756-3p, hsa-miR-6721-5p, hsa-miR-4701-3p, hsa-miR-92a-3p,
hsa-miR-197-3p, hsa-miR-3680-3p, hsa-miR-6808-5p, hsa-miR-4657, hsa-miR-649, hsa-miR-150-3p, hsa-miR-1256, hsa-miR-26a-5p, hsa-miR-651-3p, hsa-miR-214-3p, hsa-miR-1277-5p, hsa-miR-6735-5p, hsa-miR-1225-5p, hsa-miR-135b-5p, hsa-miR-23c, hsa-miR-675-5p, hsa-miR-1227-5p, hsa-miR-362-3p, hsa-miR-4727-5p, hsa-miR-7112-3p, hsa-miR-661, hsa-miR-17-3p, hsa-miR-6849-3p, hsa-miR-3191-3p, hsa-miR-24-2-5p,
hsa-miR-585-5p, hsa-miR-1321, hsa-miR-636, hsa-miR-6736-5p, hsa-miR-7975, hsa-miR-4468, hsa-let-7f-5p, hsa-miR-433-3p, hsa-miR-582-5p, hsa-miR-145-5p, hsa-miR-138-1-3p, hsa-miR-7112-5p, hsa-miR-561-3p, hsa-miR-6071, hsa-miR-6893-5p, hsa-miR-4446-3p, hsa-miR-552-3p, hsa-miR-4684-3p, hsa-miR-30a-5p, hsa-miR-210-5p, hsa-miR-302f, hsa-miR-302a-5p, hsa-miR-503-3p, hsa-miR-3127-5p, hsa-miR-4768-3p,
hsa-miR-6883-5p, hsa-miR-3619-5p, hsa-miR-27b-3p, hsa-miR-6750-5p, hsa-miR-4728-5p, hsa-miR-758-5p, hsa-miR-140-5p, hsa-miR-6880-5p, hsa-miR-548a-3p, hsa-miR-4639-3p, hsa-miR-92b-5p, hsa-miR-7106-5p, hsa-miR-3163, hsa-miR-4278, hsa-miR-3928-3p, hsa-miR-7-2-3p, hsa-miR-6811-5p, hsa-miR-548f-3p, hsa-miR-375-3p, hsa-miR-6799-5p, hsa-miR-30e-3p, hsa-let-7d-5p, hsa-miR-494-5p, hsa-miR-766-3p, hsa-miR-6736-3p,
hsa-miR-3190-5p, hsa-miR-365a-3p, hsa-miR-6738-3p, hsa-miR-93-3p, hsa-miR-4436a, hsa-miR-642a-5p, hsa-miR-539-5p, hsa-miR-425-5p, hsa-miR-3187-5p, hsa-miR-149-5p, hsa-miR-935, hsa-miR-641, hsa-miR-6772-3p, hsa-miR-194-3p, hsa-miR-5572, hsa-miR-193a-3p, hsa-miR-519c-5p, hsa-miR-6769b-5p, hsa-miR-6752-3p, hsa-miR-4777-5p, hsa-miR-6822-3p, hsa-miR-4490, hsa-miR-6779-5p, hsa-miR-4454, hsa-miR-6789-5p,
hsa-miR-4516, hsa-miR-761, hsa-miR-4252, hsa-miR-6804-3p, hsa-miR-450a-2-3p, hsa-miR-4761-5p, hsa-miR-3622b-5p, hsa-miR-6779-3p, hsa-miR-1234-3p, hsa-miR-4751, hsa-miR-6817-5p, hsa-miR-3614-5p, hsa-miR-3074-5p, hsa-miR-6512-3p, hsa-miR-657, hsa-miR-8085, hsa-miR-5690, hsa-miR-4781-3p, hsa-miR-525-5p, hsa-miR-548am-3p, hsa-miR-6829-5p, hsa-miR-6864-3p, hsa-miR-6832-3p, hsa-miR-4682, hsa-miR-15b-5p,
hsa-miR-507, hsa-miR-8084, hsa-miR-4795-3p, hsa-miR-153-5p, hsa-miR-887-5p, hsa-miR-338-5p, hsa-miR-744-5p, hsa-miR-486-3p, hsa-miR-3128, hsa-miR-548j-3p, hsa-miR-4464, hsa-miR-301a-3p, hsa-miR-548x-3p, hsa-miR-3945, hsa-miR-4642, hsa-miR-181b-5p, hsa-miR-3672, hsa-miR-218-2-3p, hsa-miR-1343-3p, hsa-miR-4782-3p, hsa-miR-4264, hsa-miR-340-3p, hsa-miR-3124-3p, hsa-miR-519a-5p, hsa-miR-1273h-5p,
hsa-miR-183-5p, hsa-miR-6888-3p, hsa-miR-7110-3p, hsa-miR-4768-5p, hsa-miR-548e-3p, hsa-miR-21-3p, hsa-miR-596, hsa-miR-7856-5p, hsa-miR-877-5p, hsa-miR-4285, hsa-miR-30b-3p, hsa-miR-5584-5p, hsa-let-7c-5p, hsa-miR-6807-5p, hsa-miR-3677-5p, hsa-miR-3180-5p, hsa-miR-188-3p, hsa-miR-1226-3p, hsa-miR-4436b-3p, hsa-miR-5000-3p, hsa-miR-513a-5p, hsa-miR-218-5p, hsa-miR-34b-3p, hsa-miR-548m, hsa-miR-5197-5p,
hsa-miR-7843-5p, hsa-miR-450b-5p, hsa-miR-488-5p, hsa-miR-6838-3p, hsa-miR-193a-5p, hsa-miR-3942-3p, hsa-miR-606, hsa-miR-211-3p, hsa-miR-24-1-5p, hsa-miR-6783-3p, hsa-miR-6821-3p, hsa-miR-544a, hsa-miR-7-1-3p, hsa-miR-5571-5p, hsa-miR-491-5p, hsa-miR-5100, hsa-miR-6822-5p, hsa-miR-3616-5p, hsa-miR-3689d, hsa-miR-222-3p, hsa-miR-6838-5p, hsa-miR-6508-5p, hsa-miR-548e-5p, hsa-miR-634, hsa-miR-3611,
hsa-miR-6868-5p, hsa-miR-320a-3p, hsa-miR-1909-3p, hsa-miR-570-3p, hsa-miR-1271-5p, hsa-miR-3123, hsa-miR-874-3p, hsa-miR-6754-5p, hsa-miR-219b-3p, hsa-miR-378a-5p, hsa-miR-4695-3p, hsa-miR-1976, hsa-miR-3646, hsa-miR-6823-5p, hsa-miR-224-5p, hsa-miR-1180-3p, hsa-miR-135a-5p, hsa-miR-25-3p, hsa-miR-6833-3p, hsa-miR-6864-5p, hsa-miR-19b-3p, hsa-miR-4290, hsa-miR-455-3p, hsa-miR-6856-3p, hsa-miR-7847-3p,
hsa-miR-6738-5p, hsa-miR-6776-3p, hsa-miR-5693, hsa-miR-15a-5p, hsa-miR-520a-5p, hsa-miR-129-2-3p, hsa-miR-7108-5p, hsa-miR-548av-3p, hsa-miR-551b-5p, hsa-miR-4739, hsa-miR-519a-3p, hsa-miR-4705, hsa-miR-489-3p, hsa-miR-663b, hsa-miR-608, hsa-miR-129-5p, hsa-miR-423-5p, hsa-miR-3074-3p, hsa-miR-548c-3p, hsa-miR-2355-3p, hsa-miR-4451, hsa-miR-4769-3p, hsa-miR-4753-5p, hsa-miR-3149, hsa-miR-939-3p,
hsa-miR-556-5p, hsa-miR-339-3p, hsa-miR-548az-3p, hsa-miR-518f-5p, hsa-miR-523-5p, hsa-miR-221-3p, hsa-miR-140-3p, hsa-miR-6836-5p, hsa-miR-6794-5p, hsa-miR-4789-3p, hsa-miR-514a-5p, hsa-miR-200c-3p, hsa-miR-6778-3p, hsa-miR-4423-5p, hsa-miR-503-5p, hsa-miR-1250-3p, hsa-miR-5588-5p, hsa-miR-4765, hsa-miR-187-5p, hsa-miR-548ah-3p, hsa-miR-18a-5p, hsa-miR-451b, hsa-miR-6845-3p, hsa-miR-3606-3p, hsa-miR-4661-5p,
hsa-miR-873-3p, hsa-miR-6502-5p, hsa-miR-7844-5p, hsa-miR-568, hsa-miR-30b-5p, hsa-miR-6766-5p, hsa-miR-5696, hsa-miR-200b-3p, hsa-miR-1301-5p, hsa-miR-548ah-5p, hsa-miR-7854-3p, hsa-miR-3184-5p, hsa-miR-1914-5p, hsa-miR-450a-1-3p, hsa-miR-4798-3p, hsa-miR-151a-5p, hsa-miR-4324, hsa-miR-4677-3p, hsa-miR-1288-5p, hsa-miR-3168, hsa-miR-4446-5p, hsa-miR-744-3p, hsa-miR-519b-3p, hsa-miR-4716-5p, hsa-miR-4700-3p,
hsa-miR-4645-3p, hsa-miR-1303, hsa-miR-6790-3p, hsa-miR-6513-5p, hsa-miR-4696, hsa-miR-3924, hsa-miR-6870-5p, hsa-miR-30d-3p, hsa-miR-6878-3p, hsa-miR-519d-5p, hsa-miR-548ae-3p, hsa-miR-6753-5p, hsa-miR-5194, hsa-miR-1244, hsa-miR-4714-5p, hsa-miR-6507-3p, hsa-miR-4797-3p, hsa-miR-877-3p, hsa-miR-6715a-3p, hsa-miR-6730-5p, hsa-miR-155-5p, hsa-miR-3689a-3p, hsa-miR-4528, hsa-miR-524-5p, hsa-miR-6889-3p,
hsa-miR-3612, hsa-miR-30e-5p, hsa-miR-4282, hsa-miR-214-5p, hsa-miR-6740-3p, hsa-miR-19a-3p, hsa-miR-650, hsa-miR-6769a-3p, hsa-miR-526b-3p, hsa-miR-4668-5p, hsa-miR-10b-5p, hsa-miR-219a-1-3p, hsa-miR-4491, hsa-miR-1343-5p, hsa-miR-99a-5p, hsa-miR-6796-3p, hsa-miR-484, hsa-miR-6801-3p, hsa-miR-4276, hsa-miR-5011-5p, hsa-miR-3617-5p, hsa-miR-760, hsa-miR-942-3p, hsa-miR-6787-3p, hsa-miR-4687-5p,
hsa-miR-100-5p, hsa-miR-9500, hsa-miR-769-3p, hsa-miR-6865-3p, hsa-miR-329-5p, hsa-miR-1297, hsa-miR-622, hsa-miR-3173-3p, hsa-miR-6882-5p, hsa-miR-23b-3p, hsa-miR-874-5p, hsa-miR-6837-5p, hsa-miR-629-3p, hsa-miR-3065-5p, hsa-miR-4522, hsa-miR-644a, hsa-miR-4695-5p, hsa-miR-323b-5p, hsa-miR-4433b-5p, hsa-miR-548g-3p, hsa-miR-6873-3p, hsa-miR-6502-3p, hsa-miR-23a-3p, hsa-miR-548ar-3p, hsa-miR-6847-5p,
hsa-miR-32-5p, hsa-miR-6511a-5p, hsa-miR-3156-3p, hsa-miR-520c-5p, hsa-miR-1229-3p, hsa-miR-3921, hsa-miR-759, hsa-miR-4649-3p, hsa-miR-4524a-3p, hsa-miR-148a-5p, hsa-miR-4260, hsa-miR-6810-5p, hsa-miR-4325, hsa-miR-5002-5p, hsa-miR-6895-3p, hsa-miR-6499-5p, hsa-miR-4441, hsa-miR-646, hsa-miR-7156-3p, hsa-miR-940, hsa-miR-557, hsa-miR-4433a-5p, hsa-miR-6851-5p, hsa-miR-6830-3p, hsa-miR-1252-5p,
hsa-miR-5586-3p, hsa-miR-4720-5p, hsa-miR-4632-5p, hsa-miR-6810-3p, hsa-miR-8055, hsa-miR-4652-5p, hsa-miR-6739-3p, hsa-miR-526a-5p, hsa-miR-4732-5p, hsa-miR-506-3p, hsa-miR-4465, hsa-miR-299-3p, hsa-miR-3667-5p, hsa-miR-4699-5p, hsa-miR-519c-3p, hsa-miR-6827-3p, hsa-miR-193b-3p, hsa-miR-363-3p, hsa-miR-1915-5p, hsa-miR-4434, hsa-miR-6086, hsa-miR-19b-1-5p, hsa-miR-4719, hsa-miR-4460, hsa-miR-324-5p,
hsa-miR-203a-3p, hsa-miR-6760-3p, hsa-miR-4679, hsa-miR-3187-3p, hsa-miR-6720-5p, hsa-miR-3941, hsa-miR-6501-5p, hsa-miR-146b-3p, hsa-miR-552-5p, hsa-miR-7703, hsa-miR-7152-5p, hsa-miR-3162-5p, hsa-miR-4653-5p, hsa-miR-6782-5p, hsa-miR-4301, hsa-miR-603, hsa-miR-3121-3p, hsa-miR-4494, hsa-miR-5695, hsa-miR-5581-3p, hsa-miR-4729, hsa-miR-3132, hsa-miR-374a-5p, hsa-miR-4330, hsa-miR-4275,
hsa-miR-6734-5p, hsa-miR-3664-5p, hsa-miR-4670-3p, hsa-miR-96-5p, hsa-miR-365b-3p, hsa-miR-3689c, hsa-miR-4723-5p, hsa-miR-6813-3p, hsa-miR-6834-5p, hsa-miR-5582-5p, hsa-miR-519e-5p, hsa-miR-548az-5p, hsa-miR-34a-5p, hsa-miR-6722-3p, hsa-miR-384, hsa-miR-338-3p, hsa-miR-545-3p, hsa-miR-302d-5p
